Disease: infantile onset multisystem autoimmune disease 3
Species: Homo sapiens
Database: Rat Genome Database disease ontology annotations
Description: An infantile onset multisystem autoimmune disease characterized by the onset of various systemic autoimmune manifestations in the first months or years of life that has material basis in homozygous mutation in the CBLB gene on chromosome 3q13.
Identifier: DOID:0061162
Synonyms: ADMIO3; CBLB deficiency
Parent terms: is a autosomal recessive disease; is a infantile onset multisystem autoimmune disease
Evidence codes: IAGP association of genotype and phenotype

Genes annotated directly (1):
- CBLB (Cbl proto-oncogene B): IAGP from ClinVar; IAGP from OMIM; IAGP from ClinVar PMID:25741868
